Organism: Homo sapiens
Source: Alliance of Genome Resources disease annotations
Evidence codes: IAGP association of genotype and phenotype

Associated genes (1):
- DOK7 (docking protein 7): implicated, IAGP

Disease: fetal akinesia deformation sequence syndrome 3
A fetal akinesia deformation sequence that has material basis in homozygous or compound heterozygous mutation in the DOK7 gene on chromosome 4p16.3.
Identifier: DOID:0111376
Synonyms: FADS3; fetal akinesia deformation sequence 3
Parent terms: is a autosomal recessive disease; is a fetal akinesia deformation sequence syndrome
